Phenotype: meiotic metaphase II chromosome alignment
Species: Danio rerio
Database: ZFIN single-gene phenotypes, by affected structure or process
Description: A chromosome localization process whereby chromosomes are positioned in a specific order and orientation at the metaphase plate (spindle equator), during meiosis II chromosome segregation. This alignment ensures that each daughter cell will receive the correct number of chromosomes during cell division.
Identifier: GO:0043061
Parent terms: is a meiotic metaphase chromosome alignment; part of meiotic sister chromatid segregation
Aspect: biological process

Genes whose perturbation gives this phenotype (1):
- birc5b (baculoviral IAP repeat containing 5b): (disrupted) birc5b<p1aiue> ZDB-PUB-130605-11
